TNRC6A
Homo sapiens, miEAA, miRTarBase mature

microRNAs (187):
hsa-miR-3934-3p, hsa-miR-3944-5p, hsa-miR-8074, hsa-miR-26a-5p, hsa-miR-6739-3p, hsa-let-7d-5p, hsa-miR-4295, hsa-miR-185-5p, hsa-miR-520g-3p, hsa-miR-3935, hsa-miR-139-5p, hsa-miR-30c-5p, hsa-miR-23a-3p, hsa-miR-4668-5p, hsa-miR-361-5p, hsa-miR-320a-3p, hsa-miR-30b-3p, hsa-miR-6715b-3p, hsa-miR-374a-5p, hsa-miR-4528, hsa-miR-20b-5p, hsa-miR-3127-5p, hsa-miR-8070, hsa-miR-3689c, hsa-miR-6812-5p,
hsa-miR-4795-3p, hsa-miR-4307, hsa-miR-302b-5p, hsa-miR-3150a-3p, hsa-miR-3668, hsa-miR-5196-5p, hsa-miR-6763-5p, hsa-miR-93-5p, hsa-miR-1252-3p, hsa-miR-4465, hsa-miR-190b-5p, hsa-miR-1271-5p, hsa-miR-4276, hsa-miR-301b-3p, hsa-miR-607, hsa-miR-382-3p, hsa-miR-6780a-5p, hsa-miR-548t-5p, hsa-miR-302c-5p, hsa-miR-6076, hsa-miR-4259, hsa-miR-514b-5p, hsa-miR-1297, hsa-miR-30d-5p, hsa-miR-3942-5p,
hsa-miR-4747-5p, hsa-miR-450a-2-3p, hsa-miR-374b-3p, hsa-miR-6077, hsa-miR-3671, hsa-miR-190a-5p, hsa-miR-17-5p, hsa-miR-6501-3p, hsa-miR-4703-5p, hsa-miR-6878-3p, hsa-miR-3925-5p, hsa-miR-6823-5p, hsa-miR-30e-5p, hsa-miR-3170, hsa-miR-4252, hsa-miR-6788-5p, hsa-miR-3134, hsa-miR-6856-5p, hsa-miR-4482-3p, hsa-miR-301a-3p, hsa-miR-548v, hsa-miR-6737-5p, hsa-miR-6748-5p, hsa-miR-30c-2-3p, hsa-miR-527,
hsa-miR-3200-5p, hsa-miR-409-3p, hsa-miR-6758-5p, hsa-miR-19b-3p, hsa-miR-193b-5p, hsa-miR-96-5p, hsa-miR-130a-5p, hsa-miR-616-5p, hsa-miR-454-3p, hsa-miR-4644, hsa-miR-4468, hsa-miR-3942-3p, hsa-miR-3666, hsa-miR-3678-3p, hsa-miR-3123, hsa-miR-20a-5p, hsa-miR-205-3p, hsa-miR-138-2-3p, hsa-miR-302d-5p, hsa-miR-4533, hsa-miR-5197-3p, hsa-miR-652-3p, hsa-miR-152-3p, hsa-miR-7156-5p, hsa-miR-6804-5p,
hsa-miR-6810-5p, hsa-miR-922, hsa-miR-513c-5p, hsa-miR-570-3p, hsa-miR-6756-5p, hsa-miR-548az-5p, hsa-miR-8055, hsa-miR-7852-3p, hsa-miR-148b-3p, hsa-miR-30a-5p, hsa-miR-33a-3p, hsa-miR-122-5p, hsa-miR-4272, hsa-miR-5572, hsa-miR-5692c, hsa-miR-130b-3p, hsa-miR-582-5p, hsa-miR-3689b-3p, hsa-miR-4534, hsa-miR-30c-1-3p, hsa-miR-6513-5p, hsa-miR-6819-5p, hsa-miR-2117, hsa-miR-371b-5p, hsa-miR-299-5p,
hsa-miR-7150, hsa-miR-4677-5p, hsa-miR-4306, hsa-miR-484, hsa-miR-887-5p, hsa-miR-6083, hsa-miR-3913-5p, hsa-miR-3122, hsa-miR-26b-5p, hsa-miR-518a-5p, hsa-miR-23c, hsa-miR-6855-5p, hsa-miR-130a-3p, hsa-miR-5000-5p, hsa-miR-8082, hsa-miR-106b-5p, hsa-miR-2052, hsa-miR-3163, hsa-miR-548e-5p, hsa-miR-371a-5p, hsa-miR-4260, hsa-miR-548n, hsa-miR-6782-3p, hsa-miR-6124, hsa-miR-520h,
hsa-miR-4273, hsa-miR-23b-3p, hsa-miR-3689a-3p, hsa-miR-3646, hsa-miR-5584-5p, hsa-miR-5692b, hsa-miR-4796-3p, hsa-miR-374b-5p, hsa-miR-519d-3p, hsa-miR-6857-5p, hsa-miR-5100, hsa-miR-6779-5p, hsa-miR-182-5p, hsa-miR-3121-3p, hsa-miR-2467-3p, hsa-miR-5697, hsa-miR-5094, hsa-miR-148a-3p, hsa-miR-5002-5p, hsa-miR-7-5p, hsa-miR-6797-3p, hsa-miR-372-5p, hsa-miR-369-3p, hsa-miR-373-5p, hsa-miR-3662,
hsa-miR-5739, hsa-miR-3148, hsa-miR-6735-3p, hsa-miR-4756-3p, hsa-miR-1273h-5p, hsa-miR-30b-5p, hsa-miR-19a-3p, hsa-miR-6766-5p, hsa-miR-3919, hsa-miR-143-5p, hsa-miR-224-5p, hsa-miR-577
